C1orf216 (Homo sapiens): relations recorded in curated interaction databases

C1orf216 interacts with ABI2 (IntAct/BioGRID) [PMID 32296183]; AIMP2 (IntAct/BioGRID) [PMID 32296183]; AMOT (IntAct/BioGRID) [PMID 25416956, 31515488, 32296183]; BORCS6 (IntAct/BioGRID) [PMID 32296183]; CALR (IntAct) [PMID 32814053]; CCDC136 (IntAct/BioGRID) [PMID 25416956]; CCDC158 (BioGRID) [PMID 25416956]; CCDC197 (IntAct/BioGRID) [PMID 25416956, 32296183]; CDC5L (IntAct) [PMID 31413325]; CDR2 (IntAct/BioGRID) [PMID 25416956, 32296183]; CDR2L (IntAct/BioGRID) [PMID 32296183]; CENPH (IntAct/BioGRID) [PMID 32296183]; CEP170P1 (IntAct/BioGRID) [PMID 16189514]; CEP55 (IntAct/BioGRID) [PMID 32296183]; CISD2 (IntAct) [PMID 32814053]; CMC2 (IntAct/BioGRID) [PMID 32296183]; DES (IntAct/BioGRID) [PMID 32296183]; DISC1 (IntAct) [PMID 31413325]; DLST (IntAct) [PMID 32814053]; DMAP1 (IntAct/BioGRID) [PMID 32296183]; EIF3F (IntAct/BioGRID) [PMID 32296183]; EXOC1 (IntAct) [PMID 31413325]; EXOC5 (IntAct/BioGRID) [PMID 32296183]; FSD2 (IntAct/BioGRID) [PMID 32296183]; GGA1 (IntAct/BioGRID) [PMID 25416956, 32296183].
C1orf216 interacts with GJA1 (IntAct) [PMID 32814053]; GRN (IntAct) [PMID 32814053]; HAP1 (IntAct/BioGRID) [PMID 32296183]; HAUS8 (IntAct/BioGRID) [PMID 32296183]; IFT20 (IntAct/BioGRID) [PMID 32296183]; KIF1B (IntAct) [PMID 32814053]; KLHL20 (BioGRID) [PMID 32296183]; KRT13 (IntAct/BioGRID) [PMID 25416956]; KRT15 (IntAct/BioGRID/HPRD) [PMID 16189514, 25416956]; KRT16 (IntAct/BioGRID) [PMID 32296183]; KRT24 (IntAct/BioGRID) [PMID 32296183]; KRT27 (IntAct/BioGRID) [PMID 32296183]; KRT31 (IntAct/BioGRID) [PMID 25416956, 32296183]; KRT33B (IntAct/BioGRID) [PMID 32296183]; KRT34 (IntAct/BioGRID) [PMID 32296183]; KRT36 (IntAct/BioGRID) [PMID 32296183]; KRT38 (IntAct/BioGRID) [PMID 25416956, 32296183]; KRT39 (IntAct/BioGRID) [PMID 32296183]; KRT40 (IntAct/BioGRID) [PMID 25416956]; KRT75 (IntAct/BioGRID) [PMID 32296183]; KRT76 (IntAct/BioGRID) [PMID 32296183]; LRRC61 (IntAct/BioGRID) [PMID 32296183]; MAGEA6 (IntAct/BioGRID) [PMID 32296183]; MDFI (IntAct/BioGRID) [PMID 32296183]; MED4 (IntAct/BioGRID) [PMID 25416956].
C1orf216 interacts with MIS18A (IntAct/BioGRID) [PMID 32296183]; MLPH (IntAct/BioGRID) [PMID 32296183]; MRFAP1L1 (IntAct/BioGRID) [PMID 32296183]; MTUS2 (IntAct/BioGRID) [PMID 16189514, 21516116, 25416956, 32296183]; MYRIP (IntAct/BioGRID) [PMID 25416956, 32296183]; NECAB2 (IntAct/BioGRID) [PMID 32296183]; NEK7 (IntAct) [PMID 32814053]; NMI (IntAct/BioGRID) [PMID 25416956]; NRBF2 (IntAct/BioGRID) [PMID 25416956]; NUP62 (IntAct/BioGRID) [PMID 25416956, 32296183]; ODAD1 (IntAct/BioGRID) [PMID 25416956, 32296183]; PECAM1 (IntAct) [PMID 32814053]; PKNOX2 (IntAct/BioGRID) [PMID 32296183]; PPP1R16A (IntAct/BioGRID) [PMID 32296183]; PRDM4 (HPRD) [PMID 16189514]; PSMC6 (IntAct/BioGRID/HPRD) [PMID 16189514, 32296183]; RAB5A (IntAct) [PMID 32814053]; RALBP1 (IntAct/BioGRID) [PMID 25416956, 32296183]; SERTAD3 (IntAct/BioGRID) [PMID 32296183]; SNW1 (IntAct/BioGRID) [PMID 32296183]; SPRED1 (IntAct) [PMID 32814053]; SYCE1L (BioGRID) [PMID 32296183]; TGFBR2 (IntAct) [PMID 32814053]; THAP1 (IntAct/BioGRID) [PMID 32296183]; TLE5 (IntAct/BioGRID) [PMID 25416956].
C1orf216 interacts with TMCO5A (IntAct/BioGRID) [PMID 32296183]; TPM1 (IntAct/BioGRID) [PMID 25416956]; TPM3 (IntAct/BioGRID) [PMID 21516116, 25416956, 32296183]; TRAF1 (IntAct/BioGRID) [PMID 25416956, 32296183]; TRAF3IP1 (IntAct) [PMID 31413325]; TRIM54 (IntAct/BioGRID) [PMID 25416956]; TRIM72 (IntAct/BioGRID) [PMID 32296183]; USHBP1 (IntAct/BioGRID/HPRD) [PMID 16189514, 25416956, 32296183]; VIM (IntAct) [PMID 32814053]; VPS52 (IntAct/BioGRID) [PMID 32296183]; WASHC1 (BioGRID) [PMID 32296183]; WFS1 (IntAct) [PMID 32814053]; ZDHHC17 (IntAct/BioGRID) [PMID 24705354]; ZNF620 (IntAct/BioGRID) [PMID 32296183].